Organism: Homo sapiens
Source: miEAA, miRTarBase mature

microRNAs (22):
hsa-miR-10a-5p, hsa-miR-132-3p, hsa-miR-190a-3p, hsa-miR-19a-3p, hsa-miR-19b-3p, hsa-miR-200b-3p, hsa-miR-212-3p, hsa-miR-26a-5p, hsa-miR-30b-5p, hsa-miR-30c-5p, hsa-miR-31-3p, hsa-miR-3163, hsa-miR-324-3p, hsa-miR-3613-3p, hsa-miR-455-5p, hsa-miR-4699-3p, hsa-miR-4709-5p, hsa-miR-548p, hsa-miR-561-5p, hsa-miR-6830-5p, hsa-miR-6854-5p, hsa-miR-7705

microRNA set: RAB18
